negative regulation of inflammatory response to antigenic stimulus
Sus scrofa, Gene Ontology annotations

Any process that stops, prevents, or reduces the frequency, rate, or extent of an inflammatory response to an antigenic stimulus.

Identifier: GO:0002862
Synonyms: down regulation of inflammatory response to antigenic stimulus; down-regulation of inflammatory response to antigenic stimulus; downregulation of inflammatory response to antigenic stimulus
Parent terms: is a regulation of inflammatory response to antigenic stimulus; is a negative regulation of inflammatory response; is a negative regulation of immune response
Regulates: negatively regulates inflammatory response to antigenic stimulus
Child terms with annotated genes: negative regulation of acute inflammatory response to antigenic stimulus (1)
Aspect: biological process
Evidence codes: IEA electronic annotation

Genes annotated directly: involved in, IEA (4):
PSMB4, PSMA1, TREM2, NLRP6

Further genes annotated to more specific terms (1):
- SELENOS (selenoprotein S)
